Organism: Caenorhabditis elegans
Source: WormEnrichr library GO Biological Process GeneRIF
Set type: genes linked to the term through PubMed papers that mention both

Genes (10):
crh-1, daf-16, xbp-1, lpr-1, mdt-15, scp-1, ire-1, daf-2, skn-1, sur-7

Gene set: sterol biosynthetic process (GO:0016126)
